Organism: Homo sapiens
Source: Human Reference Atlas ASCT+B tables
Organ: thymus
References: https://doi.org/10.1126/science.aay3224; https://doi.org/10.1126/sciimmunol.aah4447; Pearse G. Normal structure, function and histology of the thymus. Toxicol Pathol. 2006;34(5):504-14. doi: 10.1080/01926230600865549. PMID: 17067941.; https://doi.org/10.1080/01926230600865549

Gene markers (10):
- MS4A1 (membrane spanning 4-domains A1)
- HLA-DRA (major histocompatibility complex, class II, DR alpha)
- TNFRSF13B (TNF receptor superfamily member 13B)
- GPR183 (G protein-coupled receptor 183)
- LY86 (lymphocyte antigen 86)
- ADAM28 (ADAM metallopeptidase domain 28)
- CRIP1 (cysteine rich protein 1)
- IGHA1 (immunoglobulin heavy constant alpha 1)
- BANK1 (B cell scaffold protein with ankyrin repeats 1)
- HLA-DQA1 (major histocompatibility complex, class II, DQ alpha 1)

Protein markers (4):
CD19+, CD20+, CD27+, IgM+

Cell type: memory B cell, thymus
Located in: corticomedullary boundary of thymus
